# acute asthma

Organism: Rattus norvegicus
Source: Alliance of Genome Resources disease annotations
Evidence codes: IEA electronic annotation

An asthma that is characterized by severe and sudden onset of increasing wheezing, airways closing, smooth muscle contraction, mucus plugging and lower airway edema that may be reversible upon treatment.

Associated genes (2):
- Il1rl1 (interleukin 1 receptor-like 1): marker via orthology, IEA based on IL1RL1 (Hsa) | implicated via orthology, IEA based on IL1RL1 (Hsa)
- Cysltr1 (cysteinyl leukotriene receptor 1): implicated via orthology, IEA based on CYSLTR1 (Hsa)

Further genes annotated to more specific terms (3):
Mpo, Il5, Il1b

Identifier: DOID:0080810
Parent terms: is a asthma
Child terms with annotated genes: status asthmaticus (3)
